Gene set: Chromo domain subgroup
Species: Homo sapiens
Database: Enrichr library InterPro Domains 2019
Set type: genes whose proteins contain a domain or belong to a family
Resource: https://www.ebi.ac.uk/interpro/

Genes (10):
- CBX1 (chromobox 1)
- CBX3 (chromobox 3)
- CBX4 (chromobox 4)
- CBX5 (chromobox 5)
- CBX6 (chromobox 6)
- CBX7 (chromobox 7)
- CDY1 (chromodomain Y-linked 1)
- CDY1B (chromodomain Y-linked 1B)
- CDY2A (chromodomain Y-linked 2A)
- CDY2B (chromodomain Y-linked 2B)
